VPS50 (Homo sapiens): relations recorded in MSigDB transcription factor motif sets

VPS50 has its expression controlled by GFI1; LEF1; MYC; MYCN.